Organism: Arabidopsis thaliana
Source: Gene Ontology annotations
Aspect: biological process
Evidence codes: IBA biological aspect of ancestor; IDA direct assay; IEA electronic annotation

Genes annotated directly (3):
- SAG18 (senescence associated gene 18): involved in, IEA
- ATCES1 (Alkaline phytoceramidase (aPHC)): involved in, IEA
- ACD5 (Diacylglycerol kinase family protein): acts upstream of or within, IDA PMID:14563678 | involved in, IBA; IEA

Further genes annotated to more specific terms (24):
AT1G07380, AT1G26200, AT1G33700, AT1G43580, AT2G19880, AT2G38010, AT3G24180, AT3G48790, AT4G10060, AT5G49900, AT5G58980, AtIPCS1, AtIPCS2, AtIPCS3, DES-1-LIKE, FAH1, FAH2, LAG1, LAG13, LCB1, LCB2, LOH2, PGSIP6, SPT1

GO term: ceramide metabolic process
The chemical reactions and pathways involving ceramides, any N-acylated sphingoid.
Identifier: GO:0006672
Synonyms: ceramide metabolism
Parent terms: is a sphingolipid metabolic process
Child terms with annotated genes: glycosylceramide metabolic process (5); ceramide biosynthetic process (17); ceramide catabolic process (7)
